microRNA set: 2-oxoglutarate-dependent dioxygenase activity
Species: Homo sapiens
Database: miEAA, miRPathDB GO Molecular function mature

microRNAs (3):
hsa-miR-106b-3p hsa-miR-29a-3p hsa-miR-29b-3p
